CCT-018159
Homo sapiens, Probes & Drugs

Targets (12):
- CCKA: biochemical pActivity 4.55
- HSC82: biochemical pActivity 5.24
- HSP82: biochemical pActivity 5.05
- HSP90AA1 (heat shock protein 90 alpha family class A member 1): inhibitor; biochemical pActivity 6.55
- HSP90AB1 (heat shock protein 90 alpha family class B member 1): biochemical pActivity 6.55
- KMT2A (lysine methyltransferase 2A): biochemical pActivity 4.75
- LTK (leukocyte receptor tyrosine kinase): biochemical pActivity 5.6
- MAPT (microtubule associated protein tau): biochemical pActivity 4.95
- MEN1 (menin 1): biochemical pActivity 4.75
- MET (MET proto-oncogene, receptor tyrosine kinase): biochemical pActivity 5.6
- PIM1 (Pim-1 proto-oncogene, serine/threonine kinase): biochemical pActivity 5.8
- RORC (RAR related orphan receptor C): biochemical pActivity 4.68
